# glutamate-cysteine ligase activity

Organism: Xenopus laevis
Source: Gene Ontology annotations
Aspect: molecular function
Evidence codes: IEA electronic annotation

Catalysis of the reaction: L-cysteine + L-glutamate + ATP = L-gamma-glutamyl-L-cysteine + ADP + 2 H+ + phosphate.

Genes annotated directly (2):
- gclc.L (glutamate-cysteine ligase, catalytic subunit L homeolog): enables, IEA
- gclc.S (glutamate-cysteine ligase, catalytic subunit S homeolog): enables, IEA

Identifier: GO:0004357
Parent terms: is a acid-amino acid ligase activity
